inositol-3,4,6-trisphosphate 1-kinase activity
Rattus norvegicus, Gene Ontology annotations

Catalysis of the reaction: 1D-myo-inositol 3,4,6-trisphosphate + ATP = 1D-myo-inositol 1,3,4,6-tetrakisphosphate + ADP + H+.

Identifier: GO:0052835
Synonyms: inositol 3,4,6-trisphosphate 1-kinase activity
Parent terms: is a inositol trisphosphate kinase activity
Aspect: molecular function
Evidence codes: ISO sequence orthology

Genes annotated directly (1):
- Itpk1 (inositol-tetrakisphosphate 1-kinase): enables, ISO
